# neuropeptide Y receptor activity

Organism: Xenopus tropicalis
Source: Gene Ontology annotations
Aspect: molecular function
Evidence codes: IEA electronic annotation

Combining with neuropeptide Y to initiate a change in cell activity.

Genes annotated directly: enables, IEA (15):
npy5r, XB996286, gpr83.2, npy4r, prlhr, npy1r, npy2r, qrfpr, XB994602, npy2rl, gpr83, LOC100489992, XB982628, qrfprl2, prokr1

Identifier: GO:0004983
Parent terms: is a neuropeptide receptor activity
Child terms with annotated genes: peptide YY receptor activity (4); pancreatic polypeptide receptor activity (3)
